Organism: Homo sapiens
Source: ChEA3 tissue library, osteoblast
Content: genes co-expressed with the factor in samples of this tissue

Co-expressed genes (300):
ZMAT3, TSPAN3, RCBTB2, ZNF10, AMACR, SAXO4, OVGP1, FAM8A1, SLC35A1, TDRD6, SERINC1, ZNF302, PJVK, LMBRD1, KLHDC9, VAMP4, SERPINI1, RCAN2, NEO1, CCPG1, PCDHB14, FEZ1, PCDHB13, RNF103, BIVM,
INHCAP, TP53INP1, JAKMIP3, IFT80, PTPRM, GSTA4, RP4-816N1.8, TOB1, COL4A4, GTF2I, GOLGA6L5P, IFNAR1, NDFIP1, CYP2U1, PREPL, MYLK4, AMZ2P1, IGFBP5, ZNF181, MEGF9, RP11-49C9.2, UBXN4, RNF146, GRAMD2B, ZNF204P,
DPY19L4, TMEM47, CFAP70, GS1-124K5.10, ARL6IP5, CD27, FGF7, CEP126, CTD-2623N2.3, MR1, COL4A3, ZSCAN26, TBC1D10C, AF011889.5, METTL14, ECM2, LEPROT, SLC25A27, FHDC1, MPPE1, ZFP28, ADAMTS10, ZFYVE21, ZNF582, TREX2,
CMAHP, CATSPERE, AHCYL2, GTF2IP4, MFAP5, COL8A2, ITGBL1, ZNF251, C6orf89, ZC3H12B, ZNF224, ZNF248, RASSF2, GOLGA8M, FAM13B, ZNF846, SGK2, HEATR5A, ABCA8, CCDC146, TRAM1, ZNF528, COL14A1, ZNF577, MMAA,
TMEM59, TCF7L2, NAALADL2, CROT, RP11-517P14.7, NAPEPLD, RP11-295P9.13, ZNF420, CYBRD1, ZFP90, ZNF84, BBS1, PLSCR4, BMS1P3, IQSEC1, RRAGB, COLQ, ITM2B, SLC46A3, RNF170, RP11-96C23.11, LANCL1, EIF4A2, FBXL7, SLC44A2,
SUSD6, FBN1, PALM, SLC12A1, RP11-949J7.8, WASL, MAN1C1, ANXA9, WDSUB1, BDH2, PRMT2, RBMS1, SESN3, TM2D3, NIPSNAP3B, KRT87P, PLXDC2, USP25, NIPAL2, UNC50, ATP6AP2, OLFML2A, PCDHB15, MOSMO, NAB1,
NEK9, KRT16, TMEM50B, RNPC3, SH3YL1, SPIN3, RP11-795F19.5, ABCC5, NT5C2, ZNF415, RCOR3, TRIM4, TMEM168, KIAA0232, ZNF418, C2orf66, SCN9A, MYO6, ANK2, LATS2, RNF13, PLAG1, PGAP1, SUPT7L, OR13E1P,
FOS, FSTL1, MAN2A2, HGSNAT, NALCN, OMD, MTERF2, ITIH4, TMEM184C, ZDHHC17, ZFP3, MARCHF6, ARPC4-TTLL3, CSAD, PTPN21, CLCC1, TBC1D3P5, PRKAR1A, DCAF8, ARID4A, SLC30A1, NANOS1, ERMARD, RBP5, SESTD1,
LEPR, GPR20, SRSF11, MDGA1, TSNAXIP1, PLEKHA1, DAPK1, TGM5, CRYGS, IZUMO4, ARHGAP5, NPR2, EPHX1, RMDN2, OGA, CARF, CCDC39, ALDH3A2, ACAD11, ABHD4, ZNF615, GAB1, ADCY6, LDLRAD4, RRM2B,
RBL2, RP4-800G7.2, PARD3B, IL1RAP, ANKRD6, MTFR1L, TOR1AIP1, KLHDC2, BTRC, CEPT1, RGS11, COL11A2, SAP30L, PDCL3P4, ZNF197, SLC23A2, ZDHHC14, CELF6, ZFP2, ZNF502, PPIEL, LRRC56, PIGK, NPR3, ZKSCAN1,
TMEM8B, GLIS2, ZFC3H1, CHRD, KCNA4, MKX, ZNF704, SEC31B, DCST2, SERINC3, ZNF404, TTC17, CLIP4, OBP2A, PCDHGB1, TNXB, NFE2L2, ZKSCAN8, TSSK4, TRIM22, FBXW2, ARHGEF37, AKTIP, IGF1R, GINM1,
LAMB2, SLC30A4, TBCEL, GMNC, SLC23A3, FMOD, ATP11B, ETFDH, GTF2IRD2B, ZMYND15, ADD3, EMC2, GOLGA8Q, OR2C3, PDCD4, FYCO1, ADAMTSL5, POGZ, RALGPS1, ZNF677, LHFPL6, ZNF211, CUL3, LRRN4CL, TLL2

Transcription factor: ZNF540 (zinc finger protein 540)
